Organism: Danio rerio
Source: ZFIN single-gene phenotypes, by affected structure or process
Aspect: biological process

Genes whose perturbation gives this phenotype (3):
- cemip2 (cell migration inducing hyaluronidase 2): (decreased process quality) cemip2<sk38/sk38> ZDB-PUB-110914-2; (decreased process quality) cemip2<sk38/sk38>; zf528Tg ZDB-PUB-110914-2
- ltbp3 (latent transforming growth factor beta binding protein 3): (decreased process quality) fb1Tg; fb2Tg + MO2-ltbp3 ZDB-PUB-110609-24
- tnni1b (troponin I type 1b (skeletal, slow)): (process quality) tnni1b<zf3081/zf3081> ZDB-PUB-180726-6

Further genes annotated to more specific terms (2):
- rbx1 (ring-box 1, E3 ubiquitin protein ligase)
- wwtr1 (WW domain containing transcription regulator 1)

Phenotype: cardiac ventricle morphogenesis
The process in which the cardiac ventricle is generated and organized. A cardiac ventricle receives blood from a cardiac atrium and pumps it out of the heart.
Identifier: GO:0003208
Parent terms: is a cardiac chamber morphogenesis; part of cardiac ventricle development
Child terms with annotated genes: ventricular cardiac muscle tissue morphogenesis (2)
